# auditory receptor cell stereocilium organization

Organism: Danio rerio
Source: Gene Ontology annotations
Aspect: biological process
Evidence codes: IBA biological aspect of ancestor; IMP mutant phenotype

A process that is carried out at the cellular level which results in the assembly, arrangement of constituent parts, or disassembly of a stereocilium. A stereocilium is an actin-based protrusion from the apical surface of auditory hair cells.

Genes annotated directly (4):
- cdh2 (cadherin 2, type 1, N-cadherin (neuronal)): acts upstream of or within, IMP PMID:17158919
- foxj1b (forkhead box J1b): acts upstream of or within, IMP PMID:21205793
- pacsin1b (protein kinase C and casein kinase substrate in neurons 1b): acts upstream of or within, IMP PMID:23203810
- pdzd7b (PDZ domain containing 7b): involved in, IBA

Identifier: GO:0060088
Synonyms: auditory receptor cell stereocilium organisation
Parent terms: is a inner ear receptor cell stereocilium organization; part of auditory receptor cell morphogenesis
